# QUINALIZARIN

Organism: Homo sapiens
Source: Harmonizome dataset DGIdb Drug Targets 2026
Set type: drug
Association: protein-drug associations by data aggregation and curation
Measurement: association by data aggregation

A tetrahydroxyanthraquinone having the four hydroxy groups at the 1-, 2-, 5- and 8-positions. (Chemical Entities of Biological Interest Ontology, CHEBI_37495)

Genes (15):
USP2 BRCA1 THRB ALOX15 RECQL APEX1 MAPK1 USP1 HPGD POLK KDM4E HSD17B10 MAPT TP53 CYP3A4

Link: https://dgidb.org/results?searchType=drug&searchTerms=QUINALIZARIN
